GO term: spermidine transport
Species: Rattus norvegicus
Database: Gene Ontology annotations
Description: The directed movement of spermidine, N-(3-aminopropyl)-1,4-diaminobutane, a polyamine formed by the transfer of a propylamine group from decarboxylated S-adenosylmethionine to putrescine, into, out of or within a cell, or between cells, by means of some agent such as a transporter or pore.
Identifier: GO:0015848
Parent terms: is a polyamine transport
Child terms with annotated genes: spermidine transmembrane transport (6)
Aspect: biological process
Evidence codes: IDA direct assay; IEA electronic annotation; ISO sequence orthology; ISS sequence or structural similarity

Genes annotated directly (5):
- Pou2f2 (POU class 2 homeobox 2): involved in, ISO
- Slc22a3 (solute carrier family 22 member 3): involved in, IDA PMID:23458604
- Slc18b1 (solute carrier family 18 member B1): involved in, ISS; IEA; ISO
- Slc22a2 (solute carrier family 22 member 2): involved in, ISS
- Slc22a1 (solute carrier family 22 member 1): involved in, ISS; IEA; ISO

Further genes annotated to more specific terms (2):
- Slc22a16 (solute carrier family 22 member 16)
- Slc45a4 (solute carrier family 45, member 4)
